# PMC7310509-12935 2020 1351 MOESM1 ESM.xlsx-up-regulated-Up-regulated

Organism: Homo sapiens
Source: Enrichr library Rummagene signatures
Set type: gene sets mined from supplementary tables of open-access papers
Resource: https://rummagene.com/

Labelled up (189):
CNKSR2, PTGDS, CCL19, IL31RA, CNR2, COL14A1, C7, METTL24, GZMK, RASGRP2, TCF23, PTGFR, GPNMB, CLVS2, PI16, PLD4, THBS4, FGL2, SPARCL1, CLMP, ABI3BP, PCDH11Y, MUSK, CHRDL1, ASB5,
SPIB, DPT, CMA1, KCNA5, FGF10, CTSG, BOC, GYPC, OMD, SLC18A3, PGR, HSD11B1, TAGLN, KCNMB1, BNC2, HSPB6, FCN1, CNN1, LMO1, DES, FAM216B, F13A1, CPED1, ADH1C, TMEM252,
CHRM2, HSPB8, ASB2, ADH1A, CCR2, ADRB3, FCRL1, FCRL2, ADCYAP1, GRIK3, EPYC, PDLIM3, ANGPTL1, DAZ4, SHISA3, TRARG1, PCDH11X, FCER1A, SVEP1, NIBAN3, ADH1B, CILP, CTNNA3, SERPINA9, PLP1,
ANGPTL7, DAZL, FABP4, STMN2, ADCYAP1R1, SYNC, NHSL2, LDB3, BCHE, DAZ2, GAPT, PRG4, CHRDL2, IGF1, CARTPT, HSPB7, CCL21, FCER2, GCG, MYOC, HAND2, PPP1R12B, CADM3, VPREB3, SCRG1,
ADIPOQ, COL19A1, FLNC, FCN2, MS4A1, GFRA2, WSCD2, FCRLA, P2RX2, SFRP1, BHLHE22, CASQ2, ADGRB3, JPH2, POPDC2, MYL9, TAC1, DCX, CCDC80, CD33, MARCO, SGCA, GALR1, P2RY12, DAZ3,
SYNPO2, PRELP, GUCY1A1, LMOD1, CD79B, MEOX2, MYOCD, GPM6A, PYGM, MYH11, RSPO1, SMYD1, FRRS1L, MYLK, MRGPRF, PLIN4, ACTG2, CPXM2, KCNMA1, OGN, SCN7A, SFRP2, KCNA1, TLR7, CYP1B1,
CYSLTR1, MORN5, RSPO2, SMPX, ATP1A2, SERTM1, PRUNE2, TLR8, TACR2, DAZ1, AGTR2, CLEC10A, CR1, VIP, RTL3, MGP, PDZRN4, PGM5, CHRNA3, SIGLEC6, KERA, TMEM100, CD22, PRKCB, SORCS1,
SLIT2, PLN, CMTM5, GPR88, PHOX2A, RNF150, SYNM, ECRG4, SELP, CXCR5, CASQ1, FHL1, CR1L, PCDH10

Study: PMC7310509
